Organism: Caenorhabditis elegans
Source: WormBase phenotype annotations

Genes whose perturbation gives this phenotype (51):
- abi-1 (SH3 domain-containing protein): (RNAi) WBPaper00005599
- attf-2 (AT hook Transcription Factor family): (RNAi) WBPaper00005599
- C36B1.14 (Cysteine-rich PDZ-binding protein): (RNAi) WBPaper00005599
- capg-2 (CAP-G condensin subunit): (RNAi) WBPaper00005599
- cdc-5L (Cell division cycle 5-like protein): (RNAi) WBPaper00005599
- cel-1 (mRNA guanylyltransferase): (RNAi) WBPaper00005844
- cpsf-2 (putative cleavage and polyadenylation specificity factor subunit 2): (RNAi) WBPaper00005599
- cpsf-4 (Cleavage and polyadenylation specificity factor subunit 4): (RNAi) WBPaper00005599
- cyp-31A2 (CYtochrome P450 family): (RNAi) WBPaper00005599
- ddx-23 (putative ATP-dependent RNA helicase DDX23): (RNAi) WBPaper00005599
- dli-1 (Dynein light intermediate chain): (RNAi) WBPaper00005599
- dut-1 (dUTP diphosphatase): (RNAi) WBPaper00005599
- eftu-2 (Tr-type G domain-containing protein): (RNAi) WBPaper00005599
- emb-21: (allele) WB:WBVar00145369
- emb-23: (allele) WB:WBVar00145375
- emb-28: (allele) WB:WBVar00145382
- F33D11.10 (RNA helicase): (RNAi) WBPaper00005599
- glp-1 (glp-1/Notch intracellular domain): (RNAi) WBPaper00005599
- gop-2 (GPN-loop GTPase 1): (RNAi) WBPaper00005599
- hel-1 (Spliceosome RNA helicase DDX39B homolog): (RNAi) WBPaper00005599
- hmg-3 (FACT complex subunit ssrp1-B): (RNAi) WBPaper00005599
- knl-3 (Kinetochore NuLl): (RNAi) WBPaper00005599
- lrr-1 (PIF1/LRR1 pleckstrin homology domain-containing protein): (RNAi) WBPaper00005599
- mesp-1 (MEiotic SPindle): (RNAi) WBPaper00005599
- mog-4 (putative pre-mRNA-splicing factor ATP-dependent RNA helicase mog-4): (RNAi) WBPaper00005599
- npl-4.1 (Nuclear protein localization protein 4 homolog 1): (RNAi) WBPaper00005599
- npl-4.2 (Nuclear protein localization protein 4 homolog 2): (RNAi) WBPaper00005599
- npp-1 (Nucleoporin Nup54 alpha-helical domain-containing protein): (RNAi) WBPaper00005599
- nud-1 (Nuclear migration protein nudC): (RNAi) WBPaper00005599
- pid-3 (Protein pid-3): (RNAi) WBPaper00005599
- pri-1 (DNA primase small subunit): (RNAi) WBPaper00005599
- prp-4 (Pre-mRNA processing factor 4 (PRP4)-like domain-containing protein): (RNAi) WBPaper00005599
- prp-9 (Matrin-type domain-containing protein): (RNAi) WBPaper00005599
- ptr-2 (SSD domain-containing protein): (RNAi) WBPaper00005599
- pygl-1 (Alpha-1,4 glucan phosphorylase): (RNAi) WBPaper00005599
- rars-1 (putative arginine--tRNA ligase, cytoplasmic): (RNAi) WBPaper00005599
- rbmx-2 (RRM domain-containing protein): (RNAi) WBPaper00005599
- rfc-3 (Replication factor C subunit 3): (RNAi) WBPaper00005599
- rnr-1 (Ribonucleoside-diphosphate reductase large subunit): (RNAi) WBPaper00005599
- rnr-2 (Ribonucleoside-diphosphate reductase small chain): (RNAi) WBPaper00005599
- rpb-11 (putative DNA-directed RNA polymerase II subunit RPB11): (RNAi) WBPaper00005599
- rpb-3 (DNA-directed RNA polymerase RpoA/D/Rpb3-type domain-containing protein): (RNAi) WBPaper00005599
- skp-1 (mammalian SKIP (Ski interacting protein) homolog): (RNAi) WBPaper00005599
- sluh-7 (Pre-mRNA-splicing factor SLU7): (RNAi) WBPaper00005599
- sna-2 (Small Nuclear RNA (snRNA) Associated protein): (RNAi) WBPaper00005599
- spd-5 (Spindle-defective protein 5): (RNAi) WBPaper00005599
- syf-1 (Pre-mRNA-splicing factor SYF1): (RNAi) WBPaper00005599
- T10B5.3 (Small-subunit processome Utp12 domain-containing protein;Utp12 domain-containing protein): (RNAi) WBPaper00005599
- taf-5 (Transcription initiation factor TFIID subunit 5): (RNAi) WBPaper00005599
- unc-37 (Transcription factor unc-37): (RNAi) WBPaper00005599
- vrk-1 (Serine/threonine-protein kinase VRK1): (RNAi) WBPaper00005599

Phenotype: large cytoplasmic granules early emb
Abnormally large granules are observed in the cytoplasm of P0.
Identifier: WBPhenotype:0001082
Parent terms: is a cytoplasmic morphology defective early emb
